Gene list: ectopia lentis
Species: Homo sapiens
Database: Harmonizome dataset HPO Gene-Disease Associations
Description: Dislocation or malposition of the crystalline lens of the eye. A partial displacement (or dislocation) of the lens is described as a subluxation of the lens, while a complete displacement is termed luxation of the lens. A complete displacement occurs if the lens is completely outside the patellar fossa of the lens, either in the anterior chamber, in the vitreous, or directly on the retina. If the lens is partially displaced but still contained within the lens space, then it is termed subluxation. (Human Phenotype Ontology, HP_0001083)
Link: http://compbio.charite.de/hpoweb/showterm?id=HP:0001083
Set type: phenotype
Association: gene-phenotype associations by mapping disease genes to disease phenotypes
Measurement: association by data aggregation

Genes (30):
PAX2 CBS ASPH NDP ADAMTS10 C12orf57 P3H2 COL5A2 MOCS1 ADAMTSL4 BCOR TAP1 ADAMTS17 COL1A1 FBN2 B3GALT6 FBN1 HSPG2 TAPBP COL18A1 MOCS2 AASS CHRDL1 COL5A1 COL2A1
COL11A1 LTBP2 TAP2 SUOX PORCN
